# HCC630

Organism: Homo sapiens
Source: Harmonizome dataset Klijn et al., Nat. Biotechnol., 2015 Cell Line Gene Expression Profiles
Set type: cell line
Association: gene-cell line associations by differential expression of gene across cell lines
Measurement: gene expression by RNA-seq

cell line derived from ovary (Klijn et al., Nat. Biotechnol., 2015)

High expression (936):
SLC25A51, CREBL2, CAB39L, RFK, TOMM5, ABHD13, H3-3A, APTX, BORA, IFT74, CHMP5, MCUR1, SMU1, KRAS, GDE1, GPSM2, DUSP16, ETFRF1, AK3, SIGMAR1, PTBP3, UBE2MP1, WASHC3, RPSAP9, TM9SF2,
ACAA2, MISP, MICU2, GTF3A, ALG5, MPHOSPH8, AMACR, UFM1, C1QTNF3-AMACR, PERP, TP53TG5, RNF6, TPRN, ERP44, MANSC1, TRMT10B, ZDHHC20, PRPS2, PLAA, CREB3, SCARNA13, CDK2AP2, TMEM117, CAAP1, CLTA,
COG3, NDUFB6, SKA3, ZNG1A, FOCAD, S100A10, LOC143188, STT3B, MTIF3, COQ7, DMAC1, NDFIP2, UBE2C, STX3, WBP4, TMEM238, SUCLA2, PDSS1, NCOA5, OSBP, PLEKHG6, FANCG, SH3BGRL2, LRRC75A, UCHL3,
MLLT3, KIF24, STOML2, ANKS6, PLPP6, CMAS, DENND4C, GLE1, NUDT15, CLCC1, EXOSC3, DNAJC15, PIGO, DLGAP1-AS2, URM1, PCIF1, ABHD16A, SLC39A5, KDM4C, PPP1R2, LNX2, ZDHHC12, SATB2, TOPORS, ALDH1B1,
MIR1825, TMEM216, PIGT, RPP25L, DLEU1, PRELID3B, SCAMP2, UBAP2, FBXL3, GTF2F2, SUPT20H, MTA2, NEK3, PROZ, DNAJC3, ALDH18A1, NAIF1, SET, MSH4, MPDU1, CARS2, EIF1AX, AKAP11, HINT2, HMGB1,
VCP, ANO9, FGFRL1, RAD51AP1, LARGE2, SPRYD7, VPS36, BAG1, ENGASE, MAPK3, SMARCA2, EEF1AKMT1, SUSD1, DYNC2I2, SEC23B, SAP18, TTC12, MAPKAPK5-AS1, GLB1L2, EBPL, C1GALT1C1, PARP4, LRRC1, RAB20, GPALPP1,
CTPS2, KLHL9, SUGT1, ZNG1B, SLC2A1-DT, MED4, MIPEP, AGPAT2, ARHGEF39, CDHR5, SULT2B1, NUDT2, COQ4, KCNRG, PUM3, CASK, RNF43, DPAGT1, OBI1, MRPL57, TSC22D1, GCSHP3, ALDH2, UTP14C, CDK8,
MSL3, SEC61B, LBH, AXIN2, UBAC2-AS1, C2CD5, GGH, CDK1, ZDHHC9, SLC1A1, YWHAB, PRR34-AS1, CKAP2, SPATA6L, MAGOHB, HCCS, RPL21, SLC35A2, MYDGF, DLEU2L, CD9, ZNG1F, USP12, GRHPR, TZMP1,
DNAJA1, COMMD6, TFDP1, KIZ, LMTK1, CCDC107, LOC100506314, NAA16, DCAF12, ARL6IP1, MROH8, RPN2, ITGB1BP2, MELK, THAP10, LOC100288778, USP6NL, RCBTB1, AAGAB, RFC3, POMP, MIPEPP3, LINC00526, VIL1, GAS6-AS1,
STAG1, DIS3, ARID3A, DIAPH3, MZT1, NKD1, S100A6, PLAGL2, HAUS6, PRR34, GORASP2, CD46, SPPL2B, PLP2, ZSWIM3, NUDT14, NICOL1, RNASEH2B, N4BP2L2-IT2, FBXL14, TSR2, C20orf204, LSM7, NAXD, GUCY2C,
MTRF1, MAPKAPK5, GSPT2, CDADC1, EFNA4, IDI2, UGGT2, UBXN4, HSD11B1L, DUSP18, ZSWIM1, MYO15B, POLR1D, MRPL51, UBE2D1, RARS2, AMN, RB1, PLB1, ARL4A, YJU2, TMED2, SMAD7, SCARNA17, RETSAT,
MYO5B, NAA35, SLC2A8, USP5, APLF, UBAC2, CDKN1B, ANKRD10, CNOT11, ETHE1, RRAGA, NEBL, ACVR1B, SERPINI1, PPP1R2B, H19, LYG1, ALG2, PFDN4, MAP7D2, GNRHR2, PROSER1, YIPF6, ZDHHC6, ZBTB5,
B3GAT2, EXOSC8, UBOX5-AS1, ALG11, HNF1A, CHMP4B, DMAC2, MGST3, CYP20A1, STT3A, DDX27, PIGU, STK24, CYB5B, DCUN1D2, EDC3, NUDT4, PKP2, MRPL52, KIF16B, ZNF384, RASL11A, ZBTB6, HNRNPA1L2, TMEM102,
DNAI7, DENND1A, UTP14A, CDC37L1, SLC7A7, VILL, DAZAP2, SRSF8, XPA, ACOT8, KHK, DTYMK, CAPN12, NOTCH1, NSMF, PEX5, GBA2, N4BP2L2, NDUFA9, CALML4, KBTBD7, ING5, USP37, MYH14, PPP1R7,
LZTS3, NFX1, TSN, SLC35D2, SIRT6, TMED6, ZDHHC21, UCKL1, FUT4, BIK, DCTN3, KCNAB1, DLEU2, GOLIM4, TTC19, HM13, CATSPERH, GRTP1, LAMTOR2, HSP90B3P, MRPS35, DDRGK1, PGM3, CCP110, RAB25,
MIR621, C2orf15, MTMR6, CCDC175, PLIN2, LGALS4, JOSD2, POFUT1, CNBD2, FAM151A, SSNA1, CARNMT1, UBE2R2, MIR762, WASH2P, ZNF443, CLN6, RBBP7, LOC100506136, HDGF, PKD1L3, CENATAC, CHAMP1, LY6G5C, ATP5F1EP2,
YIPF2, STAU1, SPOUT1, RANBP6, COG6, TKTL1, DCAF16, SNORC, TPRKB, TGDS, TUBGCP3, DPM2, NAALAD2, MUC12, LOC100505666, DMTN, GPR35, SPATA2, AAR2, EIF3C, MIR4667, PSMA7, ACTL10, MRPS31, ATP6V0A2,
ACOT11, SNORA25, TMUB1, ADGRE5, DAPK2, PPP1R11, NUP58, POLR2J3, M6PR, ANKRD9, KCNQ1, GDPD3, BCLAF3, RHOBTB2, HSD11B2, ZWINT, DNTTIP1, EPB41L4B, RNU7-1, MKKS, CTNNB1, PRSS54, EPCAM, KITLG, COX7A2,
SP2, SLC2A1, MYORG, TDRD3, FERMT1, NUFIP1, TOMM34, PM20D2, DYRK4, ATP5ME, DPM1, ATP5F1D, AMT, DERA, LOC729162, FARS2, LPCAT3, MLEC, DUSP28, PABIR2, GMDS, IPO5, TRIM13, EMC10, STRAP,
PMM2, PICK1, TMEM258, LMBRD1, VWA8, ABHD12, MOB2, PI4K2B, RBM8A, NDUFAF5, ACTRT3, H4C16, PCSK7, SLC25A25-AS1, TMTC4, UBE2V1, FLJ21408, MUC3B, ERCC5, PEDS1-UBE2V1, NOTUM, UBOX5, UXT, ELF1, IP6K2,
XPO4, BIVM-ERCC5, GLDC, TEX261, FANCL, MIR611, SERPINF2, ERMARD, RNFT1, TRPC4AP, ADD3-AS1, NOP2, CYB5R4, MTFR2, RNPEP, SUGT1P3, FAM32A, BORCS5, STPG4, JTB, FOXJ2, CNPPD1, GLOD4, C2, C1D,
CAMKMT, KLC4, TXNDC5, BLOC1S5-TXNDC5, RAB11B-AS1, ESCO2, PDSS2, SLMO2-ATP5E, SECISBP2, RAB11B, ADD3, MSMP, GOLT1B, TM9SF1, RCL1, RPRD1B, MACROH2A1, DHRS7B, NABP2, ARAF, HOXB9, FNDC3A, PPP1R26-AS1, RPGRIP1, MIR3652,
SSR1, NOX1, RPS21, PLEKHJ1, SLC2A3, TMEM9B, MYADML2, SLC12A7, MIR1279, DDX47, TPP2, ACTA1, ADRM1, RPIA, RPP38-DT, DGKQ, HSDL2, TESK1, RNF38, BMP4, NEDD9, L3MBTL3, MUC3A, ARHGAP42, PPIB,
REEP4, HOXA5, DOLPP1, NOTCH4, EDF1, PGM5P2, ZNRF3, ATG4B, ITFG2, LGALS3, ALG14, ETS2, AIFM3, NEIL1, RNF114, ZCCHC7, DYNLRB1, ZNF703, CRYL1, PHC1, NDUFA7, TMBIM4, SLC23A3, RTF2, LMO7,
HSPA14, SRSF6, ACAA1, TUBB1, SPTLC1, TFCP2, PDCL, LINC02878, TSPAN6, CEBPA, PIWIL4, CAT, TNC, SLC35H1, CIMIP2A, PAN3-AS1, TRMO, POFUT3, DNAJC3-DT, SNHG10, PCMTD2, MIDN, SCML1, SOX4, TRAPPC4,
MZT2A, VTI1A, CRIPAK, CDIPT, COX14, DLEC1, RBIS, SLC25A15, TMOD4, CNTD1, IL17RE, NPIPA3, CNDP2, ETV2, ECHDC1, MPP7, TASP1, ZNF799, NBR2, SDCBP2, SRPRB, ARGLU1, TMEM87B, PRR4, COX19,
FKBP11, LOC100507258, INE2, KATNBL1P6, GEMIN8, SSR4, BECN1, TMCO1, NADK2, DNAJC10, MYL12B, UHRF2, LOC100507424, HEBP1, EBLN3P, CDKN1C, UXT-AS1, LOC644656, KCNIP4, CAMK2N1, SERPINB1, GTF2F1, FAM174C, TRMT6, SMAP1,
ADGRG4, SLC37A4, DRD4, RABL6, MUC20, NHLRC3, GPKOW, CDC16, ZC3H12B, C9orf72, ZNF19, SETDB2, ELAC1, TMEM45B, ATP6V1G1, LAGE3P1, KCNJ14, LOC341056, SKP2, SSR2, TECR, SEL1L3, ERGIC3, DOCK6, PIPSL,
CHMP3, PHOSPHO2, PSME3IP1, WBP11P1, THSD1P1, STAMBP, PDHA1, NRM, DDA1, PIN4, SMIM19, MAP3K21, PARD3B, ACRBP, KDELR1, PMCH, DNAAF10, IL17D, CLN5, GALNT6, SLC17A5, RPS15A, PGAP3, ADAP1, MIR3656,
SIVA1, SNX22, RESF1, FIZ1, HOXB7, PYROXD1, MGAT5, WDR38, ZNF33B, TRABD2A, CMTM6, TENT5A, METTL25B, PAN3, RALY, MIR3651, KIF9, DQX1, RAB8A, TLDC2, ADCY10P1, ENDOG, TRMT10C, CFAP20, KRT8,
PRRG2, ZNF408, UBAP1, PREB, NCAPD2, CRLS1, DNAJC25, MT-TE, TMEM139, RAE1, PSIP1, TPTE2P5, LOC100506606, OSBPL2, BACC1, RHOU, USP7, HSP90B1, ACSL5, PPP1R3D, HAUS1, OFD1, POLR2J2, GPHRA, CFAP263,
COPE, SNORA60, PIGC, FAM222A, DPP3, CIDEC, GLYCTK, CYP2S1, TCEAL1, PRDX4, RNF170, LOC283038, ZRSR2, GARIN5A, GPD1, CIAO2B, CHMP2B, ARHGEF10L, CUL4A, HOXA-AS3, MIR497HG, DENND1C, VRK2, CEMIP2, PSPN,
SMIM26, ABITRAM, LOC730098, RPS26, BCKDHB, RBBP9, ARF1, UPF3A, MTG2, PGRMC1, LINC00539, SLC35B3, BMP6, MAGT1, GPX2, RGP1, LFNG, CDC26, TMEM160, IFT88, SLC35B1, TMEM129, RTKN, PEX16, VAMP2,
WDR5, TMSB10, RNF103-CHMP3, MGST2, CCDC91, RPS6, APOM, TTC17, TSPAN3, SELENOS, KRTCAP2, WDR83OS, ADAM1A, ILKAP, APPL2, KAT8, HOXA3, KDSR, SINHCAF, GCOM1, PHF11, MON1B, GTPBP6, LRP6, CTNNBL1,
RLIG1, UPK3BL1, CATSPER3, CLEC16A, VPS4B, BRD3, PSTPIP2, FUBP3, BRAP, BRCC3, MAPK13, PARPBP, ADM5, HSPE1-MOB4, EMG1, DCTPP1, UBE2N, DLL4, UNC13D, PAXX, ETNK1, CTDP1, ILF2, FLJ42351, NUB1,
FANCC, KLF5, KNOP1, CEL, C17orf100, ZC3H13, SERINC3, NOL6, PRSS36, DGUOK, TNK1, TAS1R3, USPL1, SELENOH, RBM23, TEX30, TMEM14A, TRPM4, CEP170B, SLC2A9, MT-TD, WASH7P, MIR4469, FGF18, CNN2,
KLRA1P, FKBP2, HNRNPCL1, TTC38, CPAP, LOC100507316, CANT1, LOC649330, SND1, MRPL48, MRPL50, MRPL54, ZNF823, MTMR11, INTS10, PATL1, TRIM35, SNORD118, DSG2, PCID2, GSTP1, C15orf61, OSTF1, C9orf163, SUGP1,
SNHG20, ATP5MJ, TP53I13, RFXAP, TSSK6, PDIA4, FOXM1, B3GLCT, SLC71A2, AKAP1, PCSK6

Low expression (649):
SH3BGR, LARS1, MICU1, SHBG, GATD3, VPS26C, FUBP1, CTDSPL2, MORC3, DIP2A, GGN, PPP6C, LOC100507419, COPS7B, MSH2, KIF4A, MCM3AP, GALNS, PABPC4, PHF13, SCPEP1, NUTM2A-AS1, CHD9, DGLUCY, SLC2A5,
GNPTG, USP8, DYRK1A, WNK1, STXBP1, ZMYM4, UBE2G2, SEC63, MTMR3, SPTBN4, SLC2A11, UBE2L6, NIPSNAP1, B2M, PARK7, ST6GALNAC6, URB1, SPG11, SLC4A9, TINCR, WDR26, ZBTB48, TSPAN10, PIP5KL1, ZNF346,
PRMT2, RANBP2, NRDC, MARK4, ST3GAL3, RPS15AP10, SLC16A6, BRWD1, POFUT2, HIVEP3, TBXAS1, IFIT1, RAB3A, MCM3AP-AS1, ABCA12, WDR4, PSD, RRP1B, SLC2A6, ITGAM, TMEM106A, XRCC5, KCTD21, BBOF1, ATP6V0E2-AS1,
ATRX, LINC01547, ADAM11, MIR3911, ARSG, LOC100507053, CAB39, TLR6, TLL2, GOLGA6L5P, MIR1204, VPS9D1, C1QTNF6, SMA4, TBX1, SSC5D, SCAI, FBXW11, FLYWCH1, PDE6D, FER1L5, SSR4P1, VASN, UBE2Q2P1, STK32C,
SNX31, GPR68, CFAP206, RRAGC, ACSL1, RIMS3, LINC00933, TRIB2, ZNF254, MATN1, LOC100506990, CC2D2B, PER3, MTF1, CHD3, EVI5L, AGL, IFI27, NFIC, USP32, SETD4, NCK1, SLIT1, AHDC1, ZFP90,
NDUFV3, GSEC, LOC642852, HIC1, SYNJ1, RAF1, KREMEN2, BATF3, ALDH4A1, IQSEC1, FTCD, VPS13D, BIRC6, ECH1, GREP1, KCTD21-AS1, RASSF4, MIR761, SLX4, SPRED3, GPR135, PURA, ELK4, JMJD6, ANGPTL6,
LARP1, FRYL, PANK3, TBC1D10C, LOC100653061, KIDINS220, CUEDC2, SSPOP, TMEM229B, TKT, ZNF609, SPACA6, TTC7B, MAPK12, MINDY2, TAF1B, BEND3P3, DNMBP-AS1, JAKMIP3, PUDP, OAT, GNE, EPCIP-AS1, PHTF2, KCTD15,
TASOR, BPHL, NEK10, PHLDB3, LOC100505942, SCUBE3, RGS9BP, SYT15, CGNL1, ITGB1BP1, ZNF778, ABCC5, GPR176, IL27RA, SEC31A, SUMO3, DLST, TLR9, IFIT3, PCNT, STYX, TRIM33, CNIH3, ITGAX, VPS13B,
POLE, PROM2, ASAP3, DRC2, EIF3J, ARL16, SCNN1D, PWP2, LOC100506844, FAM228B, MSH6, RAB24, TSC2, APC2, GNB5, MAPK11, DBN1, ZNF836, AP2M1, NIM1K, APLP1, THAP3, FAM53C, NIN, EFCAB13,
LPIN1, STING1, TNKS2, KLHL10, PLPPR2, SH2D3C, MNMIP1, RABEPK, LDB3, SIX1, APC, PRX, CPEB4, TBC1D1, SOCS3, ADCY9, IFT27, CEP19, PPP3CB, FAM220A, GRIK1, RASSF5, GCNT2, ST3GAL1, PURB,
ABL2, UBR1, CHAF1B, PSCA, SCRN2, SHFL, SRPK2, NYAP1, PNMA1, TBC1D24, SLC66A3, TMCC2, SLC38A2, SLC27A1, ST3GAL4, SMC6, MSH3, CASTOR1, RRP1, TTBK2, FAM171A2, CLTCL1, ARL13B, APPL1, MAPK6,
MEIS2, ITGB2, DYRK3, LYSMD2, FAHD1, AFF4, SH3PXD2A, ZFYVE26, DNAJC11, KIAA0513, ASCC1, LOC100129104, FAM167B, CACUL1, CBX6, NT5C1B, PLEKHM2, USP34, WDR76, IFIT5, TTC3, DNAJC28, TEX56P, SECISBP2L, BRD8,
FAF1, LSS, ATP2B4, CRTC3, TBCCD1, PDE4C, RUBCN, MBIP, SSH1, ANXA2R, FLYWCH2, FLJ22184, CBX5, AP4E1, HMGXB3, DMXL2, TBL1X, LYST, VWA5A, FIP1L1, ANKRD13C, GPR156, EIF3A, CCDC28B, ZBTB21,
MYBL1, LOC100507501, ABCA1, NEXN-AS1, CDNF, ERFE, KIRREL2, ZNF354A, HOMER2, ZNF217, TLR1, TIGD6, CFL2, SZT2, MX1, TNNT1, PCNX1, CHRD, MAP7D1, EID1, MIDEAS, TANC2, TAOK1, RNF11, SLF1,
DCUN1D4, PCSK4, ZCCHC24, PKD1L2, SIX4, DNAJC13, USP2, HIPK1, ST3GAL5, PDLIM7, DSTYK, PPP2R2D, ECI2, KIF4B, RAD17, OPRL1, HSPB1, CD37, SCARF2, SLC16A1-AS1, EVL, RTN4RL2, DCAF6, ERVK13-1, MYO5A,
MAP3K3, PALS1, CLINT1, ANKRD31, TRAK2, ASXL2, DEPP1, MBD5, GAA, KCTD1, ADARB1, MON2, DTD2, DYNC2I1, UBN1, CACNA1C, KLHL29, RPS6KB1, EIF4A2, LHB, KIF1B, SGTB, SYNGR1, TNFSF9, BDP1,
SLC9A5, ARMC8, TMEM169, ARHGAP30, PECR, GAMT, AAK1, VPS13C, FBXO44, HIPK2, LOC100507634, PRDM15, MIR1915HG, MPV17, IPO5P1, ACACB, RUFY1, DNAAF3, DAPK1, FUT8, RFESD, SRRM2, UBA2, SP4, UBXN2A,
PCLAF, OLFM2, AZIN2, MIR4695, LRRC70, ACSF2, TLCD3B, TLE6, ZFHX3, CMYA5, PMS2, KHDC1, LOC648987, HK1, LAPTM5, GLYR1, LOC399491, SUFU, SKIC3, CDRT4, SLC5A3, RNASEH1, KLHL21, AGBL5, SON,
EXOC5, FNBP1, UCN, CCT6A, ARSK, IPO4, S100PBP, LY6E, SSPN, TIMMDC1, PCNX4, HSPA4, NCDN, RLF, BCL6, AGTRAP, R3HCC1L, TSNAXIP1, MYO1F, LDB1, MTFR1L, LPP-AS2, NRGN, SLC41A1, ZFYVE1,
FXR1, POU6F1, ZNF300, HERC4, ALDOA, OTUD4, ABCF3, PLEKHG2, NCOA1, HELZ2, C1QTNF9B, ATP8B3, HECTD4, CEP350, ATP8B2, TCTN1, IFI30, ICAM5, NDST2, ZFYVE16, CPNE2, TET1, SLF2, NRBP2, SLX9,
ATL3, ARHGAP24, ANKRD17, KDM3B, PTPRS, WDR91, SMC5-DT, CCDC106, UBR4, SPATS2, NLRX1, YTHDC2, MINAR1, TFAP2A, ZNF106, MMRN2, HIF1A, RAP1A, LOC100335030, CMTM1, SIPA1, DPYD, TMEM131L, CIMAP1B, ALDH6A1,
SARS1, RNF14, NARF-IT1, CEP85, KMT2C, HARS1, MIR4657, PLEKHH3, ZIC2, FRMD6, CERCAM, TCF25, CDR2L, CCM2, CCDC69, ANKIB1, HIVEP2, TRIM14, AFF1, CIC, F2R, LMAN2L, SNORD46, LHPP, RO60,
HDAC9, ZNF595, ZBTB46, HDHD5, DUT, TMPRSS6, VSIG10L, AGO2, INPP5F, LOC440300, LRCH3, TMEM192, RASD2, CELF5, RHBDL2, C21orf91-OT1, ECD, MAST1, PHC3, FAM13A-AS1, DMXL1, SGSM2, MAST2, FOXJ3, TRIM23,
NPTXR, PLCG2, SLC23A2, TRIM8, ZNF675, RNF213, MOV10, PCBP2, WNT10B, SOCS1, IER5, TAP2, TSPAN9, ST6GALNAC2, BCL2L13, SPATA24, DNAJC18, ARHGEF6, CCNG1, TBKBP1, ANKRD53, ZYG11B, GTF2IRD2P1, TPST2, CACNA1H,
PIKFYVE, TVP23C, TXK, HIP1, RUFY2, FBXO36, PARD6G-AS1, ZNF681, CFAP45, FER, SLK, VPS9D1-AS1, SEMA6C, BLTP1, NIBAN1, ZNF91, BLVRA, ANKRD13C-DT, PPIF, TIMM23B, NOCT, ARSB, UTRN, U2AF1, LOC153684,
ZNF607, CPLANE1, TVP23C-CDRT4, PELI3, NKAIN1, RFC1, RSF1, SH2B3, MIGA1, IL6ST, UST, WDR48, LOC100130691, ZNF876P, LIX1L, ENTPD1, LOC642423, ZMYM6, TSPAN33, AKR1B1, MFN2, MMS19, DPH5, MEX3B
